Organism: Homo sapiens
Source: ChEA3 tissue library, liver
Content: genes co-expressed with the factor in samples of this tissue

Co-expressed genes (300):
LLNLF-187D8.1, CACNA1A, ZNF268, PCDHB1, ZNF66, TRIM72, CSF2RA, SCRG1, PCNX2, RNASEH2B, DCLRE1C, PPIL6, RP11-43P5.1, SYT14, SERAC1, RP5-994D16.11, LRRC37A, RP11-93O17.2, CD3G, HMGN1P14, RP11-358L22.2, ADRB1, CELF5, NEK8, FAM110D,
CNR2, ZNF26, CDKL1, UBTFL9, RPS2P45, ZNF100, GDPGP1, EYA1, KIAA1210, RP11-820K3.2, ZNF284, BCDIN3D, TOX4, MTHFD2P1, RPGRIP1, ZNF333, RP11-503N18.5, ALG14, MYOG, CTD-2062F14.2, GBP1P1, DNAJB5P1, GCM1, PPM1N, GPR85,
PARD6B, MYO3B, RP5-928E24.4, RAD52, CDC42SE1, SUZ12P1, ZNF527, GPATCH2, DCUN1D3, EFR3B, ZNF688, SFI1, TIMM50, SLC26A4, RPL3, RP11-112L18.1, BLTP3A, OR7E148P, TRIML2, SLC25A48, LMO3, RPS3AP46, AC003002.6, CPEB1, SENP2,
TRO, RP11-350G24.2, PIGX, RP11-154D6.2, GRIA4, ZNF652, RP11-435I10.5, ZNF320, RBM14-RBM4, CEP83, USF1, CYCSP35, RSRC1, RPL23A, GABBR2, NOP58, HTATSF1P1, TNFRSF13C, MAGED4, RP11-113I24.1, DPP6, RP11-701H24.9, ZDHHC15, ZNF280B, RP11-540D14.8,
RNASEH1, KXD1, ELAVL3, FAM76A, CNKSR2, RP11-451G4.2, SMARCC2, RP11-111M22.2, EMX2, SCUBE1, ZNF546, KHDC1, C19orf44, FBXL17, RPL7AP64, FAM110B, SLU7, MAB21L1, CYP2T3P, ARHGAP44, PGBD4, SHOX, NOP56, ANKRD13D, PHB2,
FGF8, CBLIF, RP11-584P21.4, TIAL1, CCR4, ZSCAN23, RP11-146N23.1, DDX43P1, RP11-308D16.1, OR7E55P, ERHP1, RBFOX3, CACNA1D, RP11-537I16.2, IL5RA, RBMXL3, CHST5, RP11-354K4.1, CFAP157, RP11-346J10.3, RP11-344N17.6, ZBTB8B, SAG, KLHL30, RP11-185O21.1,
HINT3, RP5-1106H14.1, TPTE2P2, AC091493.1, RP11-451O18.1, SUMO2P6, FAF2P1, RP11-54I5.1, WNT3, ATP5PBP7, TRIM41, MSX1, SPATA17, AC104297.1, RP5-1121H13.1, MIR9-1HG, SNHG33, RAD51C, ZNF506, AC004386.4, SLC60A2P1, AC083899.1, AC009506.2, ADCY9, ADNP,
EIF1AXP2, MAPK6P4, TNFSF13B, RP11-708H21.1, GDAP2, MTCYBP15, FKBP9P1, RIPPLY3, CSKMT, CEP152, KRTAP5-4, ZNF426, RHD, ZNF285, CTD-2033A16.2, TNRC6B, CRB1, RPL9P16, PLAG1, KAT7, NXPE1, FGF18, AFG3L2P1, CDC5L, DBX1,
VDAC1P6, RBM22P2, RANBP1, KB-1592A4.16, RP5-862P8.3, RP3-425C14.7, RP3-468K18.7, GRAMD4P3, MALRD1, KLLN, KCNJ13, HNRNPA1P54, ZNF397, KB-1247B1.1, UBTFL11, RPS6P7, SLC30A7, RP11-612J15.3, CCNDBP1, INTS6, C10orf67, SNHG32, GRM3, LRRTM4, ZRSR2,
KB-1980E6.2, RP11-529H22.1, AP004290.1, DAAM1, RPL34P18, OTUD3, STAG2, RP3-468K18.5, SAMD13, BROX, LNP1, ZBTB8A, MARCKSL1P1, UST, IGFL2, MMACHC, PXYLP1, CTC1, CTD-2554C21.1, HAUS5, ZSWIM1, CEBPZOS, TFAP2B, ERCC4, FABP2,
SENP5, ATXN3, RP11-420K10.1, UBAP2, H4C2, ZNF8, ZNF738, PIAS2, TAF1D, AC069368.3, MIMS1, DNAJB12, RP11-28P17.3, H3C9P, RP11-552E4.3, SCAND3, H4C16, FERRY3, RAD54L2, MORF4L1P1, DNASE1, FAM234B, U2AF1L4, FSD2, WDR36,
PCDHA9, TBR1, KIN, RBMX, SRGAP1, KCNA4, UBE2V1P2, EIF4A1, MS4A10, KCNMB1, KCNK16, ATP4A, DDX39B, ZNF492, ASZ1, DNM1P47, CCAR1, EEF1GP7, CD47, CHCHD4P5, RP11-477G18.1, IBA57, EIF4A2, AC080125.1, OR2A13P

Transcription factor: ZNF70 (zinc finger protein 70)
